Organism: Drosophila melanogaster
Source: FlyEnrichr library GO Molecular Function 2018
Set type: genes annotated to a Gene Ontology molecular function

Genes (14):
Sirt1, Gug, HDAC6, HDAC1, Sap30, HDAC4, Sirt6, Sin3A, HDAC11, Brms1, HDAC3, Sirt4, CG14220, Sirt2

Gene set: protein deacetylase activity (GO:0033558)
